Organism: Homo sapiens
Source: miEAA, NPInter precursor

microRNAs (2):
hsa-mir-32 hsa-mir-29c

microRNA set: PLEKHG3
